vesicle fusion with Golgi apparatus
Sus scrofa, Gene Ontology annotations

The joining of the lipid bilayer membrane around a vesicle to the lipid bilayer membrane around the Golgi.

Identifier: GO:0048280
Parent terms: is a vesicle fusion; is a Golgi organization; part of Golgi vesicle transport
Aspect: biological process
Evidence codes: IBA biological aspect of ancestor; IEA electronic annotation

Genes annotated directly (1):
- USO1 (USO1 vesicle transport factor): involved in, IEA

Genes annotated directly: involved in, IBA (5):
- YIPF7 (Yip1 domain family member 7)
- VTI1A (vesicle transport through interaction with t-SNAREs 1A)
- BET1 (Bet1 golgi vesicular membrane trafficking protein)
- VAMP7 (vesicle associated membrane protein 7)
- VTI1B (vesicle transport through interaction with t-SNAREs 1B)
